Transcription factor: ZBTB26 (zinc finger and BTB domain containing 26)
Species: Homo sapiens
Database: ChEA3 tissue library, other lower GI
Content: genes co-expressed with the factor in samples of this tissue

Co-expressed genes (300):
CCNJ, TTC14, FMR1, ZNF770, FBXO11, BBS10, TIGD7, SLC25A36, ZBTB6, CGGBP1, IPO7, BMI1, ZBTB33, ZDHHC17, RP3-468K18.6, FAM76B, DDX6, RANBP6, PURB, TAS2R20, SYNCRIP, RNF146, SRSF10, MYSM1, DCAF17,
UBA5, CTD-2623N2.3, TRAPPC6B, POLI, PCMTD2, IGIP, ZNF326, CHIC1, RBAK, MTX3, FAR1, FAM8A1, PAN3, LYSMD3, TRIM60P18, CATSPERE, AC069282.6, SFPQ, TMEM123, NXT2, FGFR1OP2, ZRANB2, CALM2P2, ATG4C, MBTD1,
ACTR2, VN1R83P, DCUN1D4, CNOT6, ZNF182, VPS26A, NFYB, SPCS3, GTF2A1, GOLGA8J, RP11-488L18.4, TRAPPC13, PPP1CB, GABPA, RP13-210D15.8, ZNF92, TMX3, BCLAF1, MIS12, MANEA, SOCS4, EFCAB7, ELMOD2, CBFB, RPE,
TRUB1, EPM2AIP1, GOLT1B, GTF2H2C_2, NDFIP1, GNPDA2, ORMDL1, SCOC, INTS2, FAM199X, FOXD4L5, STAM2, TBC1D15, GOPC, TRMT13, C2CD5, GXYLT1, ZNF25, MICU2, RAD23B, IFT80, CCDC82, PRPF39, CTC-493P15.2, RP11-724O16.1,
IKZF5, TAF5, RCHY1, SIRT1, MARCHF5, YAP1, ERGIC2, ELOCP19, AC008746.5, TMEM263, TSLIG3B, ZNF117, OSTCP1, CTAGE7P, MIER1, AC008914.1, NUFIP2, RP11-526D8.11, ZXDB, ZNF354C, RNF139, AGL, ZHX1, ALG6, DCK,
B3GALNT1, RP11-110I1.5, ZBTB1, ZNF24, RWDD4, SLC25A46, RP4-800G7.3, PPP4R3B, ZNF449, QKI, CBR4, RP11-397J20.1, SPIN3, TIA1, SLC25A40, RIMOC1, RB1, ZNF107, TUBE1, RCOR3, UHMK1, PPP2R5E, RAB5A, NOXRED1, CD46,
CPNE3, TAF1A, CDC50A, CCDC117, TMED10, PCNP, BIVM, IMPACT, UBA3, TMEM167A, SMIM13, CTD-2561J22.2, MBLAC2, FAM13B, ATAD1, CMTR2, AACSP1, RFXAP, LIG4, ETAA1, RP11-192M23.1, ZNF878, RP11-611L7.2, RP3-382I10.7, PRKAR1A,
LRRC70, DIMT1, YTHDC2, ZFP2, LEMD3, STXBP3, UBE2E1, UFM1, TAS2R6P, HNRNPA3, POT1, SYPL1, SGPP1, NAA30, TRMT1L, PCMTD1, RRM2B, ARL15, TRIM23, ZNF572, CYYR1, ZNF670, KLHL9, SMARCAD1, RP11-562I5.1,
LRRC39, YIPF6, RANP4, RP11-474D14.2, PTAR1, HS2ST1, TLCD4-RWDD3, PEX3, DDX3X, MAP3K2, CAPZA1, CH17-258A22.4, ZNF655, ZNF181, RP11-258C19.4, MSL2, CARNMT1, RP11-255H23.5, WDR5B, RBM45, RP11-517P14.7, ZNF146, DSCC1, RP11-242D8.2, PAX6,
RP11-382D8.3, MSANTD2, ERVFRD-3, C18orf54, DPY19L2P1, ZNF654, WDR26, PAIP1P1, AP1S2, CLDN12, ARL13A, ZBTB41, RBM18, APPL1, IMPG1, ZMPSTE24, ZBED8, SLC68A2P, VAMP4, MOB1B, UBE2D1, USPL1, ZNF443, ADAM10, ZNF624,
SAR1A, PRPS1P2, EIF3EP1, FCF1P2, LRRC40, DPP8, HNRNPU, AGPS, SRSF1, UBE2K, TWF1, CPSF6, SNX14, CTD-2331H12.5, NHLRC3, PRDM10, BNIP3P17, NUDT21, FBXO3, CLK1, FKTN, RP11-686D22.3, NUP54, PPP4R1L, SMC6,
RP11-797H7.1, PDCD6IP, NFYA, HAUS6, USP1, PDIK1L, EIF4EP1, VN1R81P, DCUN1D1, ZFP69, PPP3R1, CTD-2062F14.2, WDR35, CERT1, CMTM6, UBA6, BNIP2, UBE2D3, UBXN7, ZNF726, RBM26, SRP9, RNFT1, WDR36, RP11-562I5.2
